# NSC 3852

Organism: Homo sapiens
Source: Probes & Drugs

Targets (10):
- ALDH1A1 (aldehyde dehydrogenase 1 family member A1): biochemical pActivity 4.4
- FBXO3 (F-box protein 3): biochemical pActivity 4.92
- FFP: biochemical pActivity 4.6
- KDM4E (lysine demethylase 4E): biochemical pActivity 4.6
- L3MBTL1 (L3MBTL histone methyl-lysine binding protein 1): biochemical pActivity 4.5
- MAPT (microtubule associated protein tau): biochemical pActivity 4.68
- NPSR1 (neuropeptide S receptor 1): biochemical pActivity 5.0
- RORC (RAR related orphan receptor C): biochemical pActivity 5.3
- TDP1 (tyrosyl-DNA phosphodiesterase 1): biochemical pActivity 4.7
- XBP1 (X-box binding protein 1): biochemical pActivity 5.29
